Set: TG(14:0/22:6(4Z,7Z,10Z,13Z,16Z,19Z)/22:4(7Z,10Z,13Z,16Z))
Species: Homo sapiens
Database: Harmonizome dataset HMDB Metabolites of Enzymes
Link: http://www.hmdb.ca/metabolites/HMDB42922
Set type: metabolite
Association: protein-metabolite associations by manual literature curation
Measurement: association by literature curation

Genes (34):
- APOC3 (apolipoprotein C3)
- MOGAT1 (monoacylglycerol O-acyltransferase 1)
- SLC27A1 (solute carrier family 27 member 1)
- MGLL (monoglyceride lipase)
- CD36 (CD36 molecule (CD36 blood group))
- CPT2 (carnitine palmitoyltransferase 2)
- MTTP (microsomal triglyceride transfer protein)
- LIPE (lipase E, hormone sensitive type)
- LIPA (lipase A, lysosomal acid type)
- CPT1B (carnitine palmitoyltransferase 1B)
- PNPLA4 (patatin like domain 4, phospholipase and triacylglycerol lipase)
- CES1 (carboxylesterase 1)
- APOA5 (apolipoprotein A5)
- APOB (apolipoprotein B)
- MOGAT3 (monoacylglycerol O-acyltransferase 3)
- P4HB (prolyl 4-hydroxylase subunit beta)
- APOA4 (apolipoprotein A4)
- PNLIPRP1 (pancreatic lipase related protein 1)
- CETP (cholesteryl ester transfer protein)
- DGAT2 (diacylglycerol O-acyltransferase 2)
- LIPG (lipase G, endothelial type)
- DGAT1 (diacylglycerol O-acyltransferase 1)
- APOE (apolipoprotein E)
- LIPF (lipase F, gastric type)
- PNLIPRP2 (pancreatic lipase related protein 2 (gene/pseudogene))
- CEL (carboxyl ester lipase)
- PLB1 (phospholipase B1)
- LPL (lipoprotein lipase)
- PNPLA3 (patatin like domain 3, 1-acylglycerol-3-phosphate O-acyltransferase)
- PNLIP (pancreatic lipase)
- MOGAT2 (monoacylglycerol O-acyltransferase 2)
- CPT1A (carnitine palmitoyltransferase 1A)
- LIPC (lipase C, hepatic type)
- APOA1 (apolipoprotein A1)
